Gene list: SNU61
Species: Homo sapiens
Database: Harmonizome dataset CCLE Cell Line Gene Expression Profiles
Description: cell line derived from large intestine (Cancer Cell Line Encyclopedia)
Set type: cell line
Association: gene-cell line associations by differential expression of gene across cell lines
Measurement: gene expression by microarray

High expression (174):
NXPE1, SPDYA, SIRAL1, LINC00543, CASP5, CHP2, CHST5, UMPS, SLC17A4, GSKIP, CNNM4, ABHD12B, BCO1, SQLE, MUC13, B3GALT5, HOXA13, PCSK7, HOTTIP, FFAR4, MUC3A, BCL2L14, FCAMR, NOX1, FUT4,
POF1B, SIAE, HOXA11-AS, PSMB1, CYP2B6, ACVRL1, TMEM250, ATOH1, TOMM70, C8orf76, DERL1, BTNL8, SFT2D1, APRT, GSX1, NELFCD, ANKRD40CL, PCBD2, TMEM141, UGT1A8, GPA33, QTRT2, TRIM31, WASHC5, HHLA2,
AVL9, MUC17, NTAQ1, SRSF8, PLEKHA6, GAN, GCNT3, PUS1, HSD11B2, NDUFA10, FBXO34, PTGDR, LOC90246, RNF139, CDX2, CDX1, POU2F3, HAAO, PGP, HTR1B, CLCA1, ABCC13, ZW10, MUC12, NDUFB9,
MYO1A, ST14, LRRC19, LRRC66, CEP43, PPP1R14D, ASL, DLG3, RNF186, PCYT2, PPP2R5A, NOP9, GUCY2C, HOXC11, SLC9A8, GK5, DARS2, CCNK, FAM162A, CCDC83, ATG3, COA3, HEPH, MAOA, NUDT16L2P,
AIMP2, HEBP2, TM4SF20, APOBEC1, C3orf85, CYRIB, PRR15, CNGA1, TSPAN15, CLRN3, ACTL8, TM9SF3, NWD2, ISG20L2, MEP1A, CA1, PLS1, GPR15LG, SAMD5, TRAPPC2L, IFT172, AKAP1, DDX56, MAP7, ACAT2,
FAM120A, PIWIL4, KLHDC4, C2orf72, TMEM126B, LAD1, DECR2, SLC25A3, LSS, ISX, HUS1, SP6, CCDC85C, TMEM171, ARHGAP32, KRTAP4-1, WFDC6, IL33, SLCO2B1, MVD, TRMO, TYW2, TRIM14, MAPKAPK5, NAT2,
HMGCR, HMBS, CEP170B, SMG7, DOLPP1, PLBD1, PSORS1C2, CAPN5, RASL11A, ARAF, SGPP2, REG4, NRARP, LGALS2, FASTKD4, METTL13, ADH6, TMT1B, RNPEP, AFG3L2, FUT2, EARS2, IBA57, CFAP47

Low expression (132):
ALG10B, ZNF512B, GARIN1A, ANGPTL3, COL1A2, ZNF260, IFNA16, PHF2P1, FAM229B, NKIRAS1, LINC00305, CHD6, RB1CC1, SRP19, POLI, PRRC1, PRMT2, EID2B, ATG12, TTBK2, TDRP, CACNA2D3, MTMR9, CYP4X1, LOC339975,
SOX18, SLC22A24, SLC25A53, FBXO15, APLF, CEP120, SLC35B4, GNL1, WDR19, NGB, ZNF337, ARSK, PIK3C3, PCGEM1, NAT14, PJA2, ZNF599, DMXL1, SNORD114-3, LIN37, CETN3, EID2, CYP1B1-AS1, PROSER3, DCD,
RERGL, LZTR1, MYL6B, RBPJL, BBS9, ZDHHC15, KCTD17, VPS37A, KRT78, LYSMD3, CTRC, PPP3CC, P3H1, BNIP3L, CCNH, HACE1, NEXMIF, DCP2, EBF3, SEMA4F, FAM218A, RFESD, RGS12, RIOK2, APBA3,
SKIC3, GZMA, FAN1, SENP7, ARB2A, OR2J2, APPL1, FAM107A, ZNF71, MYBL1, PPIP5K2, CEP19, DDHD2, JARID2, ZPLD1, ELOVL5, PCDHB16, PGBD1, TNKS, AACSP1, RAB29, APC, PLAC9, GPR155, SNX2,
CCDC88A, GIN1, MACF1, C19orf12, CCN6, OLFM3, ZNF586, IGLL1, LINC00515, PCM1, LINC02693, SNX16, TP53INP1, JPH4, IER3IP1, PHF20, YTHDC2, LOC100505498, GRK4, HTR7, SYCE2, PHAX, HEXA, ELOC, PCDHB6,
GABRA5, CAPN14, LOC100506548, NTNG2, PRSS55, PPP1R12C, RRM2B
